Organism: Homo sapiens
Source: Enrichr library PFOCR Pathways 2023
Set type: genes read from a pathway figure of a published paper
Resource: https://pfocr.wikipathways.org/

Genes (9):
DDC HAAO INMT KYNU QPRT SLC7A5 SLC7A8 TDO2 TPH1

Gene list: PMC7933006 F2
Study: PMC7933006
